Phenotype: Abnormal biliary tract morphology
Species: Homo sapiens
Database: Human Phenotype Ontology gene annotations
Description: A structural abnormality of the biliary tree.
Identifier: HP:0012440
Synonyms: Anomaly of the biliary tract
Parent terms: is a Biliary tract abnormality
Child terms with annotated genes: Bile duct proliferation (24); Biliary cirrhosis (20); Biliary tract obstruction (4); Biliary atresia (13); Biliary hyperplasia (3); Abnormal intrahepatic bile duct morphology (34); Cholangitis (31); Ductal bile plugs (2); Bile duct polyp (1); Abnormal extrahepatic bile duct morphology (1); Biliary tract neoplasm (17); Abnormal ductus choledochus morphology (5)

Genes with this phenotype in their diseases (6):
- GCGR (glucagon receptor): GCGR-related hyperglucagonemia (ORPHA:438274, frequent)
- GPR35 (G protein-coupled receptor 35): Primary sclerosing cholangitis (ORPHA:171, very frequent)
- MST1 (macrophage stimulating 1): Primary sclerosing cholangitis (ORPHA:171, very frequent)
- NPHP3 (nephrocystin 3): NPHP3-related Meckel-like syndrome (ORPHA:3032, frequent)
- SEMA4D (semaphorin 4D): Primary sclerosing cholangitis (ORPHA:171, very frequent)
- TCF4 (transcription factor 4): Primary sclerosing cholangitis (ORPHA:171, very frequent)

Further genes annotated to more specific terms (99):
KIF3B, ABCB11, PHKG2, CYP7B1, HFE, PTPN3, LMNA, SLC37A4, RFXAP, MED12, POU2AF1, AKR1D1, BMP6, REL, GBA1, WDR35, CIITA, PEX14, IL21R, XIAP, RFX5, CFTR, TTC7A, RFXANK, LBR,
ABCB4, IL12A, FCGR2A, ZFYVE19, BCS1L, DZIP1L, IL12RB1, PSAP, ERCC4, USP9X, IFT56, TCTN3, TMEM67, TNFSF15, CD40LG, DOCK8, MAP2K1, SPIB, FLT3LG, ABCD1, KRT18, NRAS, MICOS13, IGKC, LONP1,
PEX5, TGFB1, HSD17B4, PKHD1, PI4KA, DCDC2, VPS33B, ROS1, CEP290, POLG, STK11, RNF43, IFT140, SUPT16H, TNPO3, MKS1, RFX6, IGHG2, ITGAV, ITCH, IRF5, UGGT1, TMEM216, FARSB, IL36RN,
KIF12, ATP8B1, LMBRD1, PEX2, VIPAS39, MMEL1, BRCA1, PEX1, OAS2, ZIC3, BRCA2, FOCAD, JAG1, INPP5E, PSKH1, APC, BCAP31, SCARB2, CC2D2A, GATA6, CLDN1, RPGRIP1L, ARSA, WDR19
